# digestive tract morphogenesis

Organism: Sus scrofa
Source: Gene Ontology annotations
Aspect: biological process
Evidence codes: IEA electronic annotation; ISS sequence or structural similarity

The process in which the anatomical structures of the digestive tract are generated and organized. The digestive tract is the anatomical structure through which food passes and is processed.

Genes annotated directly (1):
- SOX10 (SRY-box transcription factor 10): involved in, ISS

Genes annotated directly: involved in, IEA (5):
EPHB3 NPR2 PERCC1 SFRP5 STRA6

Further genes annotated to more specific terms (10):
PDGFRA SIX2 SOX11 ID2 NIPBL FOXF1 TCF21 SOX17 DACT1 WNT11

Identifier: GO:0048546
Synonyms: alimentary canal morphogenesis; digestive tube morphogenesis; gastrointestinal tract morphogenesis
Parent terms: is a tube morphogenesis; part of digestive tract development
Child terms with annotated genes: hindgut morphogenesis (1); cloaca development (1); embryonic digestive tract morphogenesis (7); ectodermal digestive tract morphogenesis (1); endodermal digestive tract morphogenesis (2)
